Organism: Rattus norvegicus
Source: Gene Ontology annotations
Aspect: molecular function
Evidence codes: ISO sequence orthology

Genes annotated directly (1):
- Hmgb1 (high mobility group box 1): enables, ISO

GO term: endodeoxyribonuclease activator activity
Binds to and increases the activity of an endodeoxyribonuclease.
Identifier: GO:0140656
Parent terms: is a nuclease activator activity
